GOBP_IP_10_PRODUCTION
Homo sapiens, MSigDB 2026.2.Hs, GO biological process

IP-10 production

Exact source: GO:0071612

Members (6):
DHX35 LILRB4 MAVS MIR34A OAS1 OAS3
